Compound: 6-(4-methylpiperazin-1-yl)-7H-purine
Species: Homo sapiens
Database: DSigDB
Evidence: PubChem bioassay activity

Targets (1):
- GMNN (geminin DNA replication inhibitor): Potency 0.2593 uM
